# LHX4

Organism: Homo sapiens
Source: miEAA, miRTarBase mature

microRNAs (17):
hsa-miR-1-3p, hsa-miR-3190-5p, hsa-miR-3605-5p, hsa-miR-3614-5p, hsa-miR-3688-5p, hsa-miR-3926, hsa-miR-4313, hsa-miR-4433a-3p, hsa-miR-4470, hsa-miR-4768-3p, hsa-miR-4786-5p, hsa-miR-548as-3p, hsa-miR-548s, hsa-miR-6500-3p, hsa-miR-6832-3p, hsa-miR-6849-3p, hsa-miR-6894-5p
